microRNA set: GO0050327 testosterone 17 beta dehydrogenase nadposi activity
Species: Homo sapiens
Database: miEAA, miRWalk GO mature

microRNAs (6):
- hsa-miR-1-3p
- hsa-miR-124-3p
- hsa-miR-155-5p
- hsa-miR-16-5p
- hsa-miR-26b-5p
- hsa-miR-98-5p
